Gene list: miRNA Regulation of DNA Damage Response(Homo sapiens)
Species: Homo sapiens
Database: Harmonizome dataset WikiPathways Pathways 2014
Link: http://www.wikipathways.org/instance/WP1530_r84694
Set type: pathway

Genes (105):
MYC, CCNE1, CASP8, E2F1, BID, MIR3074, RAD17, CHEK2, CCND1, MIR19B1, CASP9, SMC1A, MIR21, RPA2, MIR3190, MIR195, CDK2, CCND3, APAF1, TLK2, MIR92A1, MIR24-1, ABL1, MIR106B, NBN,
ATM, TNFRSF10B, GADD45A, MIR424, CREB1, MIR181A1, PML, CDK1, MIR223, MIR34B, ATRIP, MIR3191, RFC1, CCNB3, MIR29C, MIR20A, ATR, MIR210, CASP3, MIR330, CDKN1B, MIR222, RAD1, CDC20B, MIR373,
FAS, RAD50, DDB2, MIR16-1, MRE11, GADD45B, BBC3, MIR449A, SFN, CDC25C, BRCA1, MIR3591, CCNG1, MCM7, MIR17HG, CCNB1, TLK1, MDM2, H2AX, MIR29B1, MIR203B, CDK6, CDK4, RAD51, MIR221,
MIR122, FANCD2, PIDD1, PMAIP1, RRM2B, MIR449B, CDKN1A, RB1, HUS1B, RAD52, CYCS, GADD45G, CDC25A, BAX, TP53, CDK5, MIR203A, MIR145, TP53AIP1, MIR17, CCNE2, SESN1, MIR18A, CCND2, CHEK1,
RAD9A, CCNB2, MIR19A, MIR29A, MIR421
